Organism: Rattus norvegicus
Source: Rat Genome Database disease ontology annotations
Evidence codes: ISO sequence orthology

Genes annotated directly (2):
- Dll1 (delta like canonical Notch ligand 1): ISO from ClinVar PMID:25741868
- Farsb (phenylalanyl-tRNA synthetase subunit beta): ISO from OMIM; ISO from ClinVar PMID:25741868

Disease: Rajab Interstitial Lung Disease with Brain Calcifications 1
Identifier: DOID:9006686
Synonyms: DEVELOPMENTAL DELAY, SMALL STATURE, MICROCEPHALY, AND BRAIN CALCIFICATIONS; FARSB-RELATED CONDITION; NEDBLLA; NEURODEVELOPMENTAL DISORDER WITH BRAIN, LIVER, AND LUNG ABNORMALITIES; RILDBC1
Parent terms: is a microcephaly; is a Rajab Interstitial Lung Disease with Brain Calcifications; is a Growth Disorders
